# Mcm3 (minichromosome maintenance complex component 3)

Organism: Mus musculus
Source: TFLink, small-scale evidence

Targets (1):
- Il4 (interleukin 4): inferred by curator [TRRUST]; PMID 29087512, 10069428
